# drug psychosis

Organism: Rattus norvegicus
Source: Alliance of Genome Resources disease annotations
Evidence codes: IEA electronic annotation; IEP expression pattern

Associated genes (6):
- Arrb2 (arrestin, beta 2): marker, IEP PMID:26174132
- Drd2 (dopamine receptor D2): marker, IEP PMID:26174132
- Gad1 (glutamate decarboxylase 1): implicated via orthology, IEA based on GAD1 (Hsa) | marker, IEP PMID:24200867
- Gad2 (glutamate decarboxylase 2): implicated via orthology, IEA based on GAD2 (Hsa)
- Oprm1 (opioid receptor, mu 1): implicated via orthology, IEA based on OPRM1 (Hsa)
- Slc1a2 (solute carrier family 1 member 2): implicated via orthology, IEA based on SLC1A2 (Hsa)

Identifier: DOID:1742
Synonyms: drug-induced psychosis; drug-induced psychotic disorder
Parent terms: is a drug-induced mental disorder
